# camera-type eye morphogenesis

Organism: Canis lupus familiaris
Source: Gene Ontology annotations
Aspect: biological process
Evidence codes: IBA biological aspect of ancestor; IEA electronic annotation

The process in which the anatomical structures of the eye are generated and organized. The camera-type eye is an organ of sight that receives light through an aperture and focuses it through a lens, projecting it on a photoreceptor field.

Genes annotated directly (6):
- C12orf57: involved in, IEA
- IFT122 (intraflagellar transport 122): involved in, IEA
- SOX11 (SRY-box transcription factor 11): involved in, IBA; IEA
- SOX12 (SRY-box transcription factor 12): involved in, IBA; IEA
- SOX4 (SRY-box transcription factor 4): involved in, IBA; IEA
- TENM3 (teneurin transmembrane protein 3): involved in, IEA

Further genes annotated to more specific terms (34):
- ATF4 (activating transcription factor 4)
- CALB1 (calbindin 1)
- CRB1 (crumbs cell polarity complex component 1)
- CRB2 (crumbs cell polarity complex component 2)
- EPHA2 (EPH receptor A2)
- FOXE3 (forkhead box E3)
- FZD5 (frizzled class receptor 5)
- HIPK2 (homeodomain interacting protein kinase 2)
- LCTL (lactase like)
- LHX1 (LIM homeobox 1)
- LRP5 (LDL receptor related protein 5)
- NRL (neural retina leucine zipper)
- PHACTR4 (phosphatase and actin regulator 4)
- PROM1 (prominin 1)
- PROX1 (prospero homeobox 1)
- PTF1A (pancreas associated transcription factor 1a)
- RDH13 (retinol dehydrogenase 13)
- RP1 (RP1 axonemal microtubule associated)
- RPGRIP1 (RPGR interacting protein 1)
- RPGRIP1L (RPGRIP1 like)
- RS1 (retinoschisin 1)
- SAMD7 (sterile alpha motif domain containing 7)
- SDK2 (sidekick cell adhesion molecule 2)
- SIX3 (SIX homeobox 3)
- SOX9 (SRY-box transcription factor 9)
- STRA6 (signaling receptor and transporter of retinol STRA6)
- TBX2 (T-box transcription factor 2)
- TDRD7 (tudor domain containing 7)
- TFAP2B (transcription factor AP-2 beta)
- TH (tyrosine hydroxylase)
- THY1 (Thy-1 cell surface antigen)
- TWIST1 (twist family bHLH transcription factor 1)
- USH1C (USH1 protein network component harmonin)
- ZHX2 (zinc fingers and homeoboxes 2)

Identifier: GO:0048593
Synonyms: camera-style eye morphogenesis
Parent terms: is a eye morphogenesis; part of camera-type eye development
Child terms with annotated genes: lens morphogenesis in camera-type eye (7); embryonic camera-type eye morphogenesis (10); retina morphogenesis in camera-type eye (22); iris morphogenesis (2); ciliary body morphogenesis (1)
